Cheirogaleus medius: curated Gene Ontology annotations
Source: UniProt-GOA
Evidence codes: ISS sequence or structural similarity

NADH dehydrogenase (ubiquinone) activity (molecular function, GO:0008137)
- MT-ND4L (NADH-ubiquinone oxidoreductase chain 4L): enables, ISS

cytochrome-c oxidase activity (molecular function, GO:0004129)
- MT-CO2 (Cytochrome c oxidase subunit 2): enables, ISS; contributes to, ISS

mitochondrial inner membrane (cellular component, GO:0005743)
- MT-ND4L: located in, ISS
- MT-CYB (Cytochrome b): located in, ISS
- MT-CO2: located in, ISS

respiratory chain complex I (cellular component, GO:0045271)
- MT-ND4L: part of, ISS

respiratory chain complex IV (cellular component, GO:0045277)
- MT-CO2: part of, ISS
